mesoderm migration involved in gastrulation
Danio rerio, ZFIN single-gene phenotypes, by affected structure or process

The migration of mesodermal cells during gastrulation to help establish the multilayered body plan of the organism.

Identifier: GO:0007509
Parent terms: is a mesodermal cell migration; is a cell migration involved in gastrulation; is a tissue migration; part of mesoderm formation
Aspect: biological process

Genes whose perturbation gives this phenotype (2):
- apela (apelin receptor early endogenous ligand): (disrupted) apela<a141/a141> (AB/TL) ZDB-PUB-140317-12
- cthrc1a (collagen triple helix repeat containing 1a): (disrupted) AB + MO1-cthrc1a ZDB-PUB-190512-8
